Phenotype: increased chromosomal truncation
Species: Schizosaccharomyces pombe
Database: PomBase single-locus phenotype annotations
Description: A cell phenotype in which chromosomal truncations occur more frequently than in wild type cells.
Identifier: FYPO:0007424
Synonyms: increased chromosomal truncation during vegetative growth
Parent terms: is a increased gross chromosomal rearrangement

Genes whose perturbation gives this phenotype (2):
- rad51 (RecA family recombinase RAD51): rad51delta (deletion, Other) PMID:34292936; rad51delta (deletion, gel electrophoresis) PMID:32355220
- rad52 (DNA recombination mediator Rad52 (previously Rad22)): rad52delta (deletion, gel electrophoresis) PMID:32355220
